Organism: Homo sapiens
Source: Harmonizome

regulation of dipeptide transport: CA2, SLC26A6
  Any process that modulates the rate, frequency or extent of dipeptide transport. Dipeptide transport is the directed movement of a dipeptide, a combination of two amino acids by means of a peptide (-CO-NH-) link, into, out of or within a cell, or between cells, by means of some agent such as a transporter or pore. (Gene Ontology, GO_0090089)
aortic smooth muscle cell differentiation: SMARCA2, SMARCA4
  The process in which a relatively unspecialized cell acquires specialized features of a smooth muscle cell surrounding the aorta. (Gene Ontology, GO_0035887)
voluntary musculoskeletal movement: HIPK2, ITPR1, SPR, VTI1A
  The movement of an organism or part of an organism using mechanoreceptors, the nervous system, striated muscle and/or the skeletal system that can be controlled at will. (Gene Ontology, GO_0050882)
cellular response to diacyl bacterial lipopeptide: TLR2, TLR6
  Any process that results in a change in state or activity of a cell (in terms of movement, secretion, enzyme production, gene expression, etc.) as a result of a diacylated bacterial lipopeptide stimulus. (Gene Ontology, GO_0071726)
regulation of rab protein signal transduction: DENND1A, DENND4B, MADD, SGSM3
  Any process that modulates the frequency, rate or extent of Rab protein signal transduction. (Gene Ontology, GO_0032483)
positive regulation of mitochondrial fusion: PRKN
  Any process that increases the frequency, rate or extent of merging of two or more mitochondria within a cell to form a single compartment. (Gene Ontology, GO_0010636)
determination of affect: SHANK1
  Any process in which an emotional response is associated with a particular sensory stimulation. (Gene Ontology, GO_0050894)
d-glucuronate catabolic process: AKR1A1
  The chemical reactions and pathways resulting in the breakdown of D-glucuronate, the D-enantiomer of glucuronate. (Gene Ontology, GO_0042840)
ph elevation: CFTR, CLN3, NOX1, SLC26A3, SLC26A6
  Any process that increases the internal pH of an organism, part of an organism or a cell, measured by the concentration of the hydrogen ion. (Gene Ontology, GO_0045852)
memory t cell activation: TNFSF4
  The change in morphology and behavior of a memory T cell resulting from exposure to a mitogen, cytokine, chemokine, cellular ligand, or an antigen for which it is specific. (Gene Ontology, GO_0035709)
cell migration in diencephalon: FOXB1
  The orderly movement of a cell that will reside in the diencephalon. (Gene Ontology, GO_0061381)
asparagine catabolic process via l-aspartate: ASRGL1
  The chemical reactions and pathways resulting in the breakdown of glutamate, via the intermediate L-aspartate. (Gene Ontology, GO_0033345)
cerebellum vasculature morphogenesis: FZD4
  The process in which the vasculature of the cerebellum is generated and organized. (Gene Ontology, GO_0061301)
negative regulation of peptidyl-serine dephosphorylation: PPP1R16B, YWHAE
  Any process that stops, prevents or reduces the frequency, rate or extent of peptidyl-serine dephosphorylation. (Gene Ontology, GO_1902309)
determination of pancreatic left/right asymmetry: CCDC39, CCDC40, DNAAF1, NPHP3, ZIC3
  Determination of the asymmetric location of the pancreas with respect to the left and right halves of the organism. (Gene Ontology, GO_0035469)
nadp biosynthetic process: ME1, NADK, NADK2
  The chemical reactions and pathways resulting in the formation of nicotinamide-adenine dinucleotide phosphate, a coenzyme involved in many redox and biosynthetic reactions; biosynthesis may be of either the oxidized form, NADP, or the reduced form, NADPH. (Gene Ontology, GO_0006741)
fructose biosynthetic process: SORD
  The chemical reactions and pathways resulting in the formation of fructose, the ketohexose arabino-2-hexulose. (Gene Ontology, GO_0046370)
aldosterone biosynthetic process: CACNA1H, CYP11B1, CYP11B2
  The chemical reactions and pathways resulting in the formation of aldosterone, a corticosteroid hormone that is produced by the zona glomerulosa of the adrenal cortex and regulates salt (sodium and potassium) and water balance. (Gene Ontology, GO_0032342)
oxalate transport: AGXT, SLC26A1, SLC26A6, SLC26A7, SLC26A8
  The directed movement of oxalate into, out of or within a cell, or between cells, by means of some agent such as a transporter or pore. Oxalate, or ethanedioic acid, occurs in many plants and is highly toxic to animals. (Gene Ontology, GO_0019532)
blood vessel lumenization: DLL4, RBPJ
  The process in which a developing blood vessel forms an endothelial lumen through which blood will flow. (Gene Ontology, GO_0072554)
macrophage derived foam cell differentiation: SOAT1, SOAT2, TGFB1
  The process in which a monocyte acquires the specialized features of a foam cell. A foam cell is a type of cell containing lipids in small vacuoles and typically seen in atherosclerotic lesions, as well as other conditions. (Gene Ontology, GO_0010742)
response to blue light: CRY1, CRY2, KCNJ10
  Any process that results in a change in state or activity of a cell or an organism (in terms of movement, secretion, enzyme production, gene expression, etc.) as a result of a blue light stimulus. Blue light is electromagnetic radiation with a wavelength of between 440 and 500nm. (Gene Ontology, GO_0009637)
ganglion morphogenesis: NRP1
  The process in which the anatomical structures of ganglion are generated and organized. (Gene Ontology, GO_0061552)
snare complex disassembly: NAPA, NAPB
  The disaggregation of the SNARE protein complex into its constituent components. The SNARE complex is a protein complex involved in membrane fusion; a stable ternary complex consisting of a four-helix bundle, usually formed from one R-SNARE and three Q-SNAREs with an ionic layer sandwiched between hydrophobic layers. (Gene Ontology, GO_0035494)
hexose mediated signaling: MLXIPL
  A series of molecular signals mediated by the detection of hexose. (Gene Ontology, GO_0009757)
meiotic sister chromatid cohesion, centromeric: SGO2
  The cell cycle process in which centromeres of sister chromatids are joined during meiosis. (Gene Ontology, GO_0051754)
dimethylallyl diphosphate biosynthetic process: IDI1, IDI2
  The chemical reactions and pathways resulting in the formation of dimethylallyl diphosphate. (Gene Ontology, GO_0050992)
adenohypophysis morphogenesis: DUOX2
  The process in which the anatomical structures of the adenohypophysis are generated and organized. The adenohypophysis is the anterior part of the pituitary. It secretes a variety of hormones and its function is regulated by the hypothalamus. (Gene Ontology, GO_0048855)
somite specification: COBL, DLL1, MEOX1, MEOX2, RIPPLY1
  The process in which individual somites establish identity during embryogenesis. (Gene Ontology, GO_0001757)
cellular response to methyl methanesulfonate: TP53INP1
  Any process that results in a change in state or activity of a cell (in terms of movement, secretion, enzyme production, gene expression, etc.) as a result of a methyl methanesulfonate (MMS) stimulus. (Gene Ontology, GO_0072703)

Collection: GO Biological Process Annotations 2015
